Organism: Homo sapiens
Source: Harmonizome dataset GeneRIF Biological Term Annotations
Set type: biological term
Association: gene-biological term associations from literature-supported statements describing functions of genes
Measurement: association by literature curation

Genes (11):
- ACHE (acetylcholinesterase (Yt blood group))
- APOE (apolipoprotein E)
- BCHE (butyrylcholinesterase)
- CHAT (choline O-acetyltransferase)
- CHRM3 (cholinergic receptor muscarinic 3)
- CHRNA7 (cholinergic receptor nicotinic alpha 7 subunit)
- CYP2D6 (cytochrome P450 family 2 subfamily D member 6 (gene/pseudogene))
- MAPT (microtubule associated protein tau)
- PON1 (paraoxonase 1)
- TNF (tumor necrosis factor)
- TTR (transthyretin)

Gene set: cholinesterase
